Organism: Homo sapiens
Source: Enrichr library lncHUB lncRNA Co-Expression
Set type: genes whose expression correlates most with the named gene across public RNA-seq samples
Resource: https://amp.pharm.mssm.edu/lnchub/

Genes (100):
ADAM7, ADAMTSL1, ADPGK, AMACR, ANO7, ASIC5, BBS4, BEND4, C1QTNF3-AMACR, C1QTNF9, C1QTNF9B, CAMKK2, CCDC183, CCDC28A-AS1, CCDC83, CDC14A, CHRM1, CHRNA2, CLEC19A, DIP2A, DPY19L2, FAAH, FAM111A, FAM3B, FYRD1,
GATA2, GPX5, H2AC18, H2AC19, H2BC21, H3C6, HMG20B, HOXB13, ISLR, IZUMO1, KLK4, L3MBTL3, LIMD1, LRRC26, MAST2, MESP1, MIPEP, NAAA, NKX3-1, OR2G6, OR52R1, PI15, PIGH, PLA2G4D, PLEKHH1,
PNKD, PNPLA7, POTEH, POTEM, PPFIA2, PRAC1, PRAC2, PSCA, PTPN18, PYROXD2, RABEP2, RBM6, RCAN3, REELD1, REXO5, RIC8B, RNF157, RSRP1, SEL1L, SGSM3, SH3GLB2, SIM2, SIRAL2, SLC25A27, SLC38A11,
SLC45A3, SLC4A4, SPAM1, SPDEF, STEAP2, SYCE1L, SYTL1, TAMM41, TBX10, TEX53, TMEM210, TMSB15A, TRIM36, TRPM4, TRPV6, TSPAN1, TTC6, TXNDC16, VIPR1, VPS54, ZNF180, ZNF30, ZNF827, ZP1, ZP2

Gene set: LINC02782
